# isopentenyl-diphosphate delta-isomerase activity

Organism: Sus scrofa
Source: Gene Ontology annotations
Aspect: molecular function
Evidence codes: IBA biological aspect of ancestor; IEA electronic annotation

Catalysis of the reaction: isopentenyl diphosphate = dimethylallyl diphosphate.

Genes annotated directly (1):
- LOC100625049 (isopentenyl-diphosphate Delta-isomerase 1): enables, IEA; IBA

Identifier: GO:0004452
Synonyms: isopentenyl-diphosphate D-isomerase activity
Parent terms: is a intramolecular oxidoreductase activity, transposing C=C bonds
